Organism: Homo sapiens
Source: miEAA, NPInter mature

microRNAs (27):
hsa-miR-106b-3p hsa-miR-665 hsa-miR-181b-3p hsa-miR-1197 hsa-miR-7153-5p hsa-miR-106a-3p hsa-miR-410-3p hsa-miR-134-5p hsa-miR-494-3p hsa-miR-93-3p hsa-miR-370-3p hsa-miR-543 hsa-miR-1251-5p hsa-miR-526b-3p hsa-miR-20b-3p hsa-miR-3118 hsa-miR-200a-5p hsa-miR-29b-2-5p hsa-miR-340-5p hsa-miR-668-3p hsa-miR-29a-5p hsa-miR-146a-3p hsa-miR-519d-3p hsa-miR-141-3p hsa-miR-6893-3p
hsa-miR-532-3p hsa-miR-4262

microRNA set: ZNF767
